Cell type: Ecs, Heart
Species: Mus musculus
Database: singleCellBase
Papers: A cellular atlas of Pitx2- dependent cardiac development
Tissue: Heart

Markers, PMID 31201182 (1):
- Cxcl16 (C-X-C motif chemokine ligand 16)
